# transcription initiation at mitochondrial promoter

Organism: Macaca mulatta
Source: Gene Ontology annotations
Aspect: biological process
Evidence codes: IBA biological aspect of ancestor; IEA electronic annotation

A transcription initiation process that takes place at a promoter on the mitochondrial chromosome.

Genes annotated directly (4):
- POLRMT (RNA polymerase mitochondrial): involved in, IEA
- TFAM (transcription factor A, mitochondrial): involved in, IBA; IEA
- TFB1M (transcription factor B1, mitochondrial): involved in, IBA
- TFB2M (transcription factor B2, mitochondrial): involved in, IBA; IEA

Identifier: GO:0006391
Synonyms: transcription initiation from mitochondrial promoter
Parent terms: is a mitochondrial RNA metabolic process; is a DNA-templated transcription initiation; part of mitochondrial transcription
